Organism: Rattus norvegicus
Source: Gene Ontology annotations
Aspect: molecular function
Evidence codes: IEA electronic annotation; ISO sequence orthology

Genes annotated directly (1):
- Man2b2 (mannosidase, alpha, class 2B, member 2): enables, IEA; ISO

GO term: mannosyl-oligosaccharide 1,6-alpha-mannosidase activity
Catalysis of the hydrolysis of the alpha-(1->6) bonds of alpha-D-mannose residues in mannosyl-oligosaccharide.
Identifier: GO:0052767
Synonyms: 1,6-alpha-mannosyl-oligosaccharide alpha-D-mannohydrolase activity; alpha-1,6-mannosyl-oligosaccharide alpha-D-mannohydrolase activity
Parent terms: is a mannosyl-oligosaccharide mannosidase activity
